Organism: Homo sapiens
Source: Harmonizome dataset COSMIC Cell Line Gene CNV Profiles
Set type: cell line
Association: gene-cell line associations by copy number variation of gene across cell lines
Measurement: copy number variation by microarray

High copy number (189):
MIR3156-1, RBP3, ZNF488, VSTM4, LRRC18, FAM170B, FAM170B-AS1, TMEM273, MIR4294, MAPK8, ZFAND4, MARCHF8, ANKRD30BP3, ARHGAP22, RSU1P2, GDF2, GDF10, WDFY4, NCOA4, OR13A1, MSMB, ALOX5, RMI1, CEP78, DRGX,
LINC02603, PSAT1, KIF27, PARG, ERCC6-PGBD3, RASSF4, CHAT, DEPP1, RASEF, ZNF485, SLC71A2, IDNK, FXYD4, ZNF169, ZNF32, SLC28A3, FAM120AOS, TLE1, TLE4, WASHC2A, GKAP1, CXCL12, MIR7-1, MIR5100, ZNF22,
BARX1, TIMM23B, C10orf53, CSGALNACT2, HNRNPA3P1, FRMD3, TMEM72, MIRLET7A1, RET, ZNF239, LOC100130539, AOPEP, FAM120A2P, OGDHL, MIR4291, MIRLET7D, TIMM23, NTRK2, PTPDC1, NUTM2F, LOC100132077, LINC00840, ZNF33B, ZNF22-AS1, LINC00619,
RASGEF1A, ZNF32-AS2, GNA14, PGBD3, FBP2, AGAP6, HNRNPK, HNRNPF, FBP1, QNG1, MIRLET7F1, TMEM72-AS1, MIR2278, ZNF32-AS3, SLC18A3, UBQLN1, ZNF32-AS1, FAM120A, PHF2, LINC00841, BMS1, VPS13A-AS1, MBL2, SPATA31D4, C10orf71,
ERCC6, ASAH2, MTRNR2L5, SPATA31D5P, SPATA31D3, VPS13A, A1CF, ASAH2B, PRKG1-AS1, DKK1, LINC00470, SMCHD1, CDC14C, CBX3P2, METTL4, NDC80, FIGNL1, VWC2, SPMIP7, IKZF1, ZPBP, DDC, GRB10, COBL, LOC100130849,
MIR3147, ZNF716, DKFZp434L192, LOC650226, GUSBP10, MIR4283-1, PSPH, SNORA15, CCT6A, CHCHD2, POM121L12, NUPR2, SUMF2, PHKG1, MRPS17, NIPSNAP2, ZNF713, SEPTIN14, SNORA22, HPVC1, VSTM2A, VOPP1, LANCL2, SEC61G, EGFR-AS1,
EGFR, SHLD2P1, GPRIN2, SYT15, GLUD1P2, PTPN20, FRMPD2, AGAP4, LINC00839, WASHC2C, LOC441666, ANXA8, LINC00842, FAM25C, HNRNPA1P33, BMS1P2, AGAP9, NPY4R, SHLD2P3, ZNF37BP, GNAQ, SPATA31D1, PCDH15, SGMS1, MIR605,
PRKG1, CSTF2T, ZWINT, LINC02902, LINC00525, PKD1L1-AS1, PKD1L1, SUN3, HUS1, UPP1, TNS3, C7orf57, ABCA13, ZNF479

Low copy number (8):
FAT1 DDX53 GPR82 GPR34 CASK OR52N5 DIAPH2 OR52N1

Gene set: CA9-22
A immortal human gingiva-derived cell line cell that has the characteristics: Human gingival carcinoma cell line. Expressing remarkable EGF receptor. HLA-A 2/24. TKG0485(Deposited from Tohoku Univ.). (Cell Line Ontology, CLO_0051380)
